NOC3L
Homo sapiens, Enrichr library BioPlex 2017

Set type: proteins that physically interact with the named protein or belong to its complex
Resource: http://bioplex.hms.harvard.edu/

Genes (19):
- PES1 (pescadillo ribosomal biogenesis factor 1)
- DGCR8 (DGCR8 microprocessor complex subunit)
- RPL18A (ribosomal protein L18a)
- WDR55 (WD repeat domain 55)
- RPL37A (ribosomal protein L37a)
- NPM1 (nucleophosmin 1)
- MACROH2A2 (macroH2A.2 histone)
- H1-4 (H1.4 linker histone, cluster member)
- ZNF2 (zinc finger protein 2)
- RPL18 (ribosomal protein L18)
- MAGEB10 (MAGE family member B10)
- PLEKHO1 (pleckstrin homology domain containing O1)
- GPATCH4 (G-patch domain containing 4 (gene/pseudogene))
- RPL14 (ribosomal protein L14)
- WDR46 (WD repeat domain 46)
- RBM34 (RNA binding motif protein 34)
- FGF8 (fibroblast growth factor 8)
- PDGFB (platelet derived growth factor subunit B)
- MAK16 (MAK16 homolog)
